Organism: Homo sapiens
Source: Enrichr library Rummagene transcription factors
Set type: gene sets mined from supplementary tables of open-access papers
Resource: https://rummagene.com/

Genes (15):
AMBP, CD44, EIF2AK4, ENTPD5, FAT1, HIPK2, JUNB, KMT2D, MBNL1, RCOR1, RND3, SSRP1, TBPL1, USP18, USP41P

Gene set: PMC10236829-12885 2023 10961 MOESM3 ESM.pdf-9-HOXD10 HOXD10
Study: PMC10236829
